Organism: Homo sapiens
Source: miEAA, miRWalk GO mature

microRNAs (2):
hsa-miR-124-3p, hsa-miR-335-5p

microRNA set: GO0051155 positive regulation of striated muscle cell differentiation
